# hsa-miR-3665

Organism: Homo sapiens
Source: Harmonizome dataset TargetScan Predicted Conserved microRNA Targets
Set type: microRNA
Association: target gene-microRNA associations predicted using conserved miRNA seed sequences
Measurement: association by computational motif search

Genes (283):
AHNAK, KLHL20, SLC25A43, TNN, GNB3, CCBE1, NDFIP1, ONECUT1, RNF10, TMEM250, PTPRT, LCN8, RPS6KA3, SOX21, MARCHF4, ETV6, DNAAF9, AQP2, REEP6, CDIN1, AEBP2, SLC24A1, ANKS1A, TGOLN2, GLS2,
LBH, NLGN3, SCD5, MTMR14, ABCG4, P2RX7, IPMK, RAB5C, TMEM106A, G3BP2, RIMS4, PATL1, FOXA2, PITPNM1, DPYSL2, SIGMAR1, P4HA3, TMSB10, DNAJA2, MYO1C, ASIC2, KDM4A, TBC1D9, ATP10B, SEPTIN11,
DNASE1L2, TSHZ1, PSD4, ZFAND3, DLX4, MBD6, KRTAP2-2, ZBTB43, MAP6D1, KRTAP2-1, SLITRK2, PXMP4, MARK4, OSR2, HRH3, SIX3, KMT2A, RAB33A, SFXN5, TMEM132B, PPP1CB, ANGEL1, STRIP2, TPBG, BAZ2A,
PALM2AKAP2, METTL8, SPOCK2, PRM2, MAPK8IP1, PPARD, TRIO, PTPRE, FEZF1, SGSM2, PPARGC1A, ZC3H4, UBAP2L, F13A1, MOBP, CD300LG, MORN4, YAF2, CREB1, GASK1A, LIMCH1, SZRD1, LRIT1, MTCP1, CCSER2,
FRAS1, CHMP2B, PAPOLG, UBE2D3, GMPPB, KYAT3, ADCY6, ST8SIA2, NAA15, ZNRF3, MTPN, HNRNPA3, ARRB1, ZDHHC18, MPC1L, TMEM258, ST8SIA4, KIF17, C1orf21, ATXN1L, POM121, WSB1, KY, EPB41L4A, ANKRD6,
NAP1L1, RYBP, KPNA1, PHC3, CAMTA1, NUDT8, CHD5, ATP2A3, DCLK2, MNT, VASH1, BORCS7, SSH2, FYCO1, MMP24, DGKG, PEA15, C3orf18, HSPA12B, NCOA5, CFL2, RAB15, AQP1, NUAK1, PRKD3,
DELE1, SNTB2, CBX3, MET, SPTB, GAREM1, CDK13, COPS2, SLC35H1, KIF5A, SDC4, GNAI2, MAPK1IP1L, WIPF2, CPNE3, APH1A, TRA2B, UCHL5, ATXN7L1, ARHGEF17, ZNF706, AARS2, EPHA8, MMP11, BTBD7,
CCDC190, NIPAL4, FAM78A, HOXC8, KLHDC3, PDPK1, PHLPP2, GLDN, FAM53C, GLG1, FLNA, SUV39H1, PPP1R18, SGTA, TMEM178B, FAM168B, ARHGAP10, KLHL14, NXPH4, SERINC5, SFXN3, EIF4H, LRTOMT, IFFO2, PDE2A,
DDX21, MKNK1, THRB, ARID1A, DEXI, KLF3, NGFR, LINC03040, FOXO4, SNX1, LMOD1, GRIN1, LRRC59, PIM1, CLDN4, NMNAT2, COG5, ZNF445, VGLL2, FGFR1, NXPH3, CCM2L, SOX12, FHIP2B, NAV3,
RGS3, KMT2C, LIPE, RTF1, AFF2, ENAH, VTA1, HM13, KLF12, SYT7, TMEM231, PCYT1B, CX3CL1, MATR3, EPHB2, CTNNBIP1, MED1, GRIP2, JCAD, ATRN, TAB3, COL8A2, AGPAT3, GIGYF1, LINC02898,
ZNF276, SP1, KIF21B, DGKB, MAF, HSPA12A, ATXN3, MAVS, NCS1, CLYBL, SPECC1L, THAP3, SAMD5, NF1, PTGIS, KSR2, PPME1, NDST1, KDM7A, CUX1, TAOK1, PPP1R3B, GFRA1, TNRC6B, RNF44,
VPS53, NSD1, NTN1, C10orf105, KIF1A, PPM1F, PRR14L, CYB561D1

Link: http://www.targetscan.org/cgi-bin/targetscan/vert_70/targetscan.cgi?mirg=hsa-miR-3665
